# nucleoside diphosphate metabolic process

Organism: Canis lupus familiaris
Source: Gene Ontology annotations
Aspect: biological process
Evidence codes: ISS sequence or structural similarity

The chemical reactions and pathways involving a nucleoside diphosphate, a compound consisting of a nucleobase linked to a deoxyribose or ribose sugar esterified with diphosphate on the sugar.

Genes annotated directly (1):
- NME1 (non-metastatic cells 1, protein (NM23A) expressed in): involved in, ISS

Further genes annotated to more specific terms (96):
- LOC106558132 (glyceraldehyde-3-phosphate dehydrogenase-like)
- A0A8I3PSY6
- ENO4 (enolase 4)
- NT5E (5'-nucleotidase ecto)
- PKLR (pyruvate kinase L/R)
- CMPK2 (cytidine/uridine monophosphate kinase 2)
- LOC477441 (glyceraldehyde-3-phosphate dehydrogenase-like)
- A0A8I3PH64
- GCK (glucokinase)
- A0A8I3P8C1
- PFKP (phosphofructokinase, platelet)
- A0A8I3QBL2
- HKDC1 (hexokinase domain containing 1)
- CMPK1 (cytidine/uridine monophosphate kinase 1)
- LOC106560188 (glyceraldehyde-3-phosphate dehydrogenase-like)
- A0A8I3N5H2
- A0A8I3PZE8
- HK3 (hexokinase 3)
- A0A8I3NBV4
- A0A8I3P2H8
- A0A8I3S562
- NUDT18 (nudix hydrolase 18)
- ENTPD2 (ectonucleoside triphosphate diphosphohydrolase 2)
- A0A8I3S0H7
- UCP2 (uncoupling protein 2)
- RRM1 (ribonucleotide reductase catalytic subunit M1)
- ENTPD4 (ectonucleoside triphosphate diphosphohydrolase 4)
- A0A8I3S9R2
- A0A8I3PHH5
- A0A8I3P8S6
- ENTPD8 (ectonucleoside triphosphate diphosphohydrolase 8)
- A0A8I3PS87
- LRGUK (leucine rich repeats and guanylate kinase domain containing)
- UMPS (uridine monophosphate synthetase)
- A0A8I3N1E7
- LOC102154094 (glyceraldehyde-3-phosphate dehydrogenase-like)
- A0A8I3P3Q2
- A0A8I3RUK5
- ALDOA (aldolase, fructose-bisphosphate A)
- BPGM (bisphosphoglycerate mutase)
- ENO1 (enolase 1)
- ENTPD3 (ectonucleoside triphosphate diphosphohydrolase 3)
- LOC100683724 (glyceraldehyde-3-phosphate dehydrogenase-like)
- PGAM2 (phosphoglycerate mutase 2)
- TPI1 (triosephosphate isomerase 1)
- A0A8I3MEA4
- AK4 (adenylate kinase 4)
- ENO2 (enolase 2)
- GAPDH (glyceraldehyde-3-phosphate dehydrogenase)
- PGK1 (phosphoglycerate kinase 1)
- ENTPD6 (ectonucleoside triphosphate diphosphohydrolase 6)
- A0A8I3RTT0
- PKM (pyruvate kinase M1/2)
- A0A8I3QPR4
- A0A8I3P6L0
- A0A8I3N362
- PFKL (phosphofructokinase, liver type)
- A0A8I3N486
- HK2 (hexokinase 2)
- A0A8I3ML02
- LOC481849 (glyceraldehyde-3-phosphate dehydrogenase-like)
- LOC102157398 (GTP:AMP phosphotransferase AK3, mitochondrial-like)
- RRM2B (ribonucleotide reductase regulatory TP53 inducible subunit M2B)
- ENO3 (enolase 3)
- ALDOB (aldolase, fructose-bisphosphate B)
- CAD (carbamoyl-phosphate synthetase 2, aspartate transcarbamylase, and dihydroorotase)
- A0A8I3NSX3
- A0A8I3Q7R7
- ADPGK (ADP dependent glucokinase)
- GAPDHS (glyceraldehyde-3-phosphate dehydrogenase, spermatogenic)
- LOC102151775 (glyceraldehyde-3-phosphate dehydrogenase-like)
- PFKM (phosphofructokinase, muscle)
- A0A8I3N6A4
- ALDOC (aldolase, fructose-bisphosphate C)
- PGAM1 (phosphoglycerate mutase 1)
- AK2 (adenylate kinase 2)
- GPI (glucose-6-phosphate isomerase)
- RRM2 (ribonucleotide reductase regulatory subunit M2)
- LOC106558049 (glyceraldehyde-3-phosphate dehydrogenase-like)
- A0A8I3P4M1
- ENTPD5 (ectonucleoside triphosphate diphosphohydrolase 5 (inactive))
- LOC119877479 (glyceraldehyde-3-phosphate dehydrogenase)
- AK1 (adenylate kinase 1)
- ENTPD7 (ectonucleoside triphosphate diphosphohydrolase 7)
- AK3 (adenylate kinase 3)
- DTYMK (deoxythymidylate kinase)
- A0A8I3NNM6
- LOC100688969 (glyceraldehyde-3-phosphate dehydrogenase-like)
- PGK2 (phosphoglycerate kinase 2)
- A0A8I3NQC7
- A0A8I3P771
- HK1 (hexokinase 1)
- GUK1 (guanylate kinase 1)
- ENTPD1 (ectonucleoside triphosphate diphosphohydrolase 1)
- A0A8I3MN01
- A0A8I3MNX6

Identifier: GO:0009132
Synonyms: nucleoside diphosphate metabolism
Parent terms: is a nucleoside phosphate metabolic process
Child terms with annotated genes: nucleoside diphosphate biosynthetic process (13); nucleoside diphosphate catabolic process (79); purine nucleoside diphosphate metabolic process (81); pyrimidine nucleoside diphosphate metabolic process (10); ribonucleoside diphosphate metabolic process (93)
